TGFB2
Homo sapiens, miEAA, NPInter mature

microRNAs (21):
hsa-miR-19b-2-5p, hsa-miR-320a-3p, hsa-miR-320c, hsa-miR-450b-3p, hsa-miR-1270, hsa-miR-935, hsa-miR-320d, hsa-miR-192-3p, hsa-miR-511-5p, hsa-miR-620, hsa-miR-613, hsa-miR-19a-3p, hsa-miR-1295a, hsa-miR-19b-1-5p, hsa-miR-320b, hsa-miR-130a-3p, hsa-miR-431-3p, hsa-miR-758-3p, hsa-miR-20a-3p, hsa-miR-609, hsa-miR-3123
